Carya illinoinensis: curated Gene Ontology annotations
Source: UniProt-GOA
Evidence codes: IC inferred by curator; IDA direct assay; IEP expression pattern

protein homotrimerization (biological process, GO:0070207)
- pec2a1a (Vicilin Car i 2.0101): involved in, IDA PMID:25084379; involved in, IDA PMID:27128197

seed development (biological process, GO:0048316)
- pec2a1a: involved in, IEP PMID:25084379
- B5KVH4 (11S globulin seed storage protein 1): involved in, IEP PMID:28121438

seed maturation (biological process, GO:0010431)
- pec2a1a: involved in, IEP PMID:25084379
- B5KVH4: involved in, IEP PMID:21718052

copper ion binding (molecular function, GO:0005507)
- pec2a1a: enables, IDA PMID:27128197

nutrient reservoir activity (molecular function, GO:0045735)
- pec2a1a: enables, IC PMID:25084379
- B5KVH4: enables, IC PMID:21718052; enables, IC PMID:28121438
